Organism: Mus musculus
Source: Gene Ontology annotations
Aspect: molecular function
Evidence codes: IEA electronic annotation; ISO sequence orthology; ISS sequence or structural similarity

Genes annotated directly (1):
- Gart: enables, IEA; ISS; ISO; ISO (part of 'de novo' AMP biosynthetic process) PMID:2183217; 3 more

GO term: phosphoribosylglycinamide formyltransferase activity
Catalysis of the reaction: 10-formyltetrahydrofolate + N1-(5-phospho-D-ribosyl)glycinamide = tetrahydrofolate + N2-formyl-N1-(5-phospho-D-ribosyl)glycinamide.
Identifier: GO:0004644
Parent terms: is a hydroxymethyl-, formyl- and related transferase activity
